Organism: Homo sapiens
Source: Enrichr library DSigDB
Set type: genes related to a drug: targets, kinase assay hits, perturbation signatures and literature links
Resource: http://tanlab.ucdenver.edu/DSigDB/DSigDBv1.0/

Genes (23):
AHR, AR, AVP, CYP1A2, CYP2D6, DRD1, DRD3, EHMT2, GH1, HSD17B10, HTR1A, HTR2A, HTR2B, HTR2C, JUN, MAPT, NFE2L2, PRL, SLC22A2, STK33, TDP1, TP53, VDR

Gene set: apomorphine CTD 00005433
